Alkaline phosphatase-like, alpha/beta/alpha
Homo sapiens, Harmonizome dataset InterPro Predicted Protein Domain Annotations

Link: https://www.ebi.ac.uk/interpro/entry/IPR017849
Set type: protein domain
Association: protein-protein domain associations by sequence similarity to domain signatures
Measurement: association by computational motif search

Genes (31):
ALPP, ENPP7, SULF1, ARSH, ENPP6, ALPG, ARSG, ALPI, ENPP5, SGSH, ENPP4, IDS, ENPP3, PIGN, PIGG, ALPL, ENPP2, ARSF, ARSB, ARSI, PIGO, ENPP1, STS, ARSK, ARSL,
ARSD, ARSA, GALNS, SULF2, ARSJ, GNS
